Organism: Mus musculus
Source: miEAA, miRPathDB GO Biological process mature

microRNAs (6):
mmu-miR-148a-3p, mmu-miR-148b-3p, mmu-miR-152-3p, mmu-miR-1960, mmu-miR-378a-3p, mmu-miR-509-5p

microRNA set: leukocyte cell-cell adhesion
